Organism: Homo sapiens
Source: ChEA3 tissue library, lymphatic
Content: genes co-expressed with the factor in samples of this tissue

Co-expressed genes (300):
PPP1R16A, CHRDL2, SLC4A2, ARHGEF16, MCRIP2, ALDH1L1, PPARGC1A, ACADS, OPLAH, FNDC4, VPS9D1, PCYT2, SLC33A2, ENDOG, POR, SERHL2, MST1, ARSL, WDR13, MGAT4B, GCKR, REEP6, GOLT1A, APOC2, SLC25A10,
MST1L, ACY1, GUCA2B, MUC13, TRIM8, NAPRT, LDHD, SHARPIN, ANG, THPO, RP11-736N17.9, GOT1, FXYD2, APOC1, PCK1, SLC25A15, ASL, APOC4-APOC2, MRPL41, ZMYND15, HAGH, DUS1L, C8G, RIDA, BAAT,
SLC17A9, TMEM161A, ITIH4, PC, PLIN5, AGT, TESC, ASPHD1, CLUH, ORM2, C3P1, PLPPR1, SDS, ASS1, RAB17, NRBP2, PRKACA, ADSS1, C4B, ARHGEF10L, SDSL, CYP2C18, AC007325.2, RP5-966M1.6, CAMSAP3,
TRAP1, ASGR2, EPS8L2, AC005077.14, GLYCTK, HGD, COMTD1, ASPG, OR10J6P, DOK4, ASGR1, CES1, MPST, TLE6, RP11-400G3.5, RIPPLY1, ZNF511-PRAP1, SALL1, TCEA2, CPLX1, ECI1, NAGLU, LONP1, MMP15, SPR,
AVPI1, SLC67A1-AS, TPRN, SLC43A1, MAT1A, APCS, ETNPPL, SIL1, SLC17A4, GRAMD4, STARD10, TMEM129, C4BPB, MLXIPL, CHCHD10, CTH, UBXN6, MOGAT1, MST1P2, SLC67A1, RP11-248B24.5, KHK, OLFM2, GJB1, TRMT112P4,
GLTPD2, TOM1, SLC27A4, TMEM176B, FAM167B, CPN2, LRRC73, ACMSD, ISOC2, GPT, HAL, KLC4, ZNF219, NAGS, RHOD, GS1-21A4.2, SERINC2, ATOH7, TAFA5, ACADVL, KNDC1, NR1H4, ORM1, PLOD3, NRTN,
DUSP23, FN3K, MRPL42P4, RNF215, ACNATP, CES1P1, SLC12A7, CD14, C8A, SLC16A14, ALDH4A1, STUB1, GPT2, FA2H, CHRD, NECAB3, OAT, TIMM44, GCSH, ERICH5, PNKD, RNF208, ZNF579, IL17RC, LCN12,
CDO1, FBXW5, SHROOM1, HKDC1, MIR1199, CTB-96E2.2, CPB2, SIX5, MASP2, APOB, CPTP, SLC25A1, ANGPTL3, HPN, F12, TACO1, ITIH3, ABCC6, MFSD12, MTND4P19, AMBP, FAM20C, SLC25A18, LYPD1, SDCBP2,
ABCC6P1, C2, CTB-50L17.14, TYMP, SLC6A12, ARG1, TAT, COQ9, MOCS1, FBXO31, ABCC2, LRG1, PCBD1, PRAP1, CDC34, A1CF, SLC2A9, FAM20A, BX842568.1, AGXT, PRODH, APOA5, GLS2, TST, DNM1,
CPN1, APOA2, PAH, HPX, HAO1, NGEF, AC007325.4, CYP4F3, BTBD16, KIFC3, APOC3, PGLYRP2, FAM174C, CYP21A2, SLC2A8, CYC1, ALDOB, ACBD4, SLC66A2, SEPHS2, SERPINA6, RXRA, ZNF444, HNF1A, CFB,
CERS2, FGFR4, SDC1, APOE, TRIM31, AC009963.3, FGGY, ABCG5, FAH, KRTAP5-6, EPN1, ZNF205, RP11-740C1.2, DACT2, LBP, HTRA1, ARMC6, ANGPTL8, PXMP2, NAT8, RP11-350E12.4, TGFBR3L, CPS1, GC, APOC4,
MAMDC4, MT1F, RAP2CP1, SEMA4G, PRODH2, CEBPA, GREM2, DGCR6, C4A, NOL3, C8orf82, RNF126, SELENOO, EVA1A, MROH1, ECHDC2, CEBPB, VTN, CRAT, C2orf72, C1RL, A1BG, HOGA1, ACAA1, SLC6A13

Transcription factor: ESRRA (estrogen related receptor alpha)
